Set: regulation of androgen receptor signaling pathway
Species: Homo sapiens
Database: Harmonizome dataset GO Biological Process Annotations
Description: Any process that modulates the rate, frequency, or extent of the androgen receptor signaling pathway. (Gene Ontology, GO_0060765)
Link: http://amigo.geneontology.org/amigo/term/GO:0060765
Set type: biological process
Association: gene-biological process associations from curated gene annotations
Measurement: association by literature curation

Genes (23):
- ARRB2 (arrestin beta 2)
- DAB2 (DAB adaptor protein 2)
- DDX5 (DEAD-box helicase 5)
- EP300 (EP300 lysine acetyltransferase)
- ESR2 (estrogen receptor 2)
- FOXH1 (forkhead box H1)
- FOXP1 (forkhead box P1)
- HDAC1 (histone deacetylase 1)
- HDAC6 (histone deacetylase 6)
- HEYL (hes related family bHLH transcription factor with YRPW motif like)
- IGF1 (insulin like growth factor 1)
- NODAL (nodal growth differentiation factor)
- PARK7 (Parkinsonism associated deglycase)
- PHB1 (prohibitin 1)
- PIAS2 (protein inhibitor of activated STAT 2)
- PRMT2 (protein arginine methyltransferase 2)
- RNF14 (ring finger protein 14)
- RNF6 (ring finger protein 6)
- SFRP1 (secreted frizzled related protein 1)
- SIRT1 (sirtuin 1)
- SMARCA4 (SWI/SNF related BAF chromatin remodeling complex subunit ATPase 4)
- TCF21 (transcription factor 21)
- TRIM68 (tripartite motif containing 68)
